Organism: Homo sapiens
Source: Harmonizome dataset GeneRIF Biological Term Annotations
Set type: biological term
Association: gene-biological term associations from literature-supported statements describing functions of genes
Measurement: association by literature curation

Genes (11):
- RPSA (ribosomal protein SA)
- MIR15A (microRNA 15a)
- ACO1 (aconitase 1)
- RNF6 (ring finger protein 6)
- RECK (reversion inducing cysteine rich protein with kazal motifs)
- IREB2 (iron responsive element binding protein 2)
- HFE (homeostatic iron regulator)
- RUNX3 (RUNX family transcription factor 3)
- CDKN1A (cyclin dependent kinase inhibitor 1A)
- TP53 (tumor protein p53)
- MMP9 (matrix metallopeptidase 9)

Set: thet
